GO term: negative regulation of proteasomal ubiquitin-dependent protein catabolic process
Organism: Mus musculus
Source: Gene Ontology annotations
Aspect: biological process
Evidence codes: IBA biological aspect of ancestor; IDA direct assay; IEA electronic annotation; IMP mutant phenotype; ISO sequence orthology; ISS sequence or structural similarity
Any process that stops, prevents, or reduces the frequency, rate or extent of the breakdown of a protein or peptide by hydrolysis of its peptide bonds, initiated by the covalent attachment of ubiquitin, and mediated by the proteasome.
Identifier: GO:0032435
Synonyms: down regulation of proteasomal ubiquitin-dependent protein catabolic process; down-regulation of proteasomal ubiquitin-dependent protein catabolic process; downregulation of proteasomal ubiquitin-dependent protein catabolic process
Parent terms: is a regulation of proteasomal ubiquitin-dependent protein catabolic process; is a negative regulation of proteasomal protein catabolic process; is a negative regulation of ubiquitin-dependent protein catabolic process
Regulates: negatively regulates proteasome-mediated ubiquitin-dependent protein catabolic process
Child terms with annotated genes: negative regulation of SCF-dependent proteasomal ubiquitin-dependent catabolic process (5)

Genes annotated directly (26):
- Bag5 (BCL2-associated athanogene 5): involved in, ISS (has input UniProtKB:Q9BXM7; part of negative regulation of proteasomal ubiquitin-dependent protein catabolic process); IEA; ISO
- Bag6 (BCL2-associated athanogene 6): involved in, IMP PMID:18678708
- Cbx4 (chromobox 4): involved in, IDA PMID:29539416
- Clec16a (C-type lectin domain family 16, member A): acts upstream of or within, IMP (negatively regulates proteasome-mediated ubiquitin-dependent protein catabolic process) PMID:24949970
- Fhit (fragile histidine triad gene): involved in, ISS; IBA; ISO
- Gipc1 (GIPC PDZ domain containing family, member 1): involved in, IDA PMID:11546783
- Hfe (homeostatic iron regulator): involved in, IMP (has input Bmpr1a) PMID:24904118; IEA; ISO
- Hsp90ab1 (heat shock protein 90 alpha (cytosolic), class B member 1): involved in, ISS; IEA
- Klhl40 (kelch-like 40): acts upstream of or within, IDA (negatively regulates proteasome-mediated ubiquitin-dependent protein catabolic process) PMID:24960163 | involved in, IBA
- Map1a (microtubule-associated protein 1 A): involved in, IDA (occurs in neuron; has input Dlg2; part of cellular response to potassium ion) PMID:26609151
- Mtm1 (X-linked myotubular myopathy gene 1): acts upstream of or within, IMP (occurs in skeletal muscle tissue; negatively regulates proteasome-mediated ubiquitin-dependent protein catabolic process) PMID:23695157
- N4bp1 (NEDD4 binding protein 1): involved in, IDA PMID:17592138; IBA
- Park7 (Parkinson disease (autosomal recessive, early onset) 7): acts upstream of, ISO
- Pbk (PDZ binding kinase): acts upstream of or within, IMP (negatively regulates proteasome-mediated ubiquitin-dependent protein catabolic process) PMID:21715333
- Phf20l1 (PHD finger protein 20-like 1): involved in, ISS; ISO
- Rpl11 (ribosomal protein L11): involved in, IMP PMID:21804542
- Senp1 (SUMO1/sentrin specific peptidase 1): acts upstream of or within, IMP (negatively regulates proteasome-mediated ubiquitin-dependent protein catabolic process) PMID:17981124
- Shh (sonic hedgehog signaling molecule): acts upstream of or within, IMP PMID:16611981
- Smarcc1 (SWI/SNF related BAF chromatin remodeling complex subunit C1): acts upstream of or within, IDA PMID:22285184; IMP PMID:22285184
- Stk33 (serine/threonine kinase 33): involved in, IEA
- Tlk2 (tousled-like kinase 2 (Arabidopsis)): involved in, ISS; ISO
- Trim39 (tripartite motif-containing 39): involved in, ISS; IBA; ISO
- Ttc36 (tetratricopeptide repeat domain 36): acts upstream of or within, IMP (occurs in hepatocyte; has input Hpd) PMID:31537781 | involved in, IEA
- Ubxn1 (UBX domain protein 1): involved in, ISS; IBA; IEA; ISO
- Usp26 (ubiquitin specific peptidase 26): involved in, IMP PMID:28839133; ISO
- Usp9x (ubiquitin specific peptidase 9, X chromosome): involved in, ISS; ISO

Genes annotated directly: involved in, ISS; IEA; ISO (5):
- Nop53 (NOP53 ribosome biogenesis factor)
- Ccar2 (cell cycle activator and apoptosis regulator 2)
- Caml (calcium modulating ligand)
- Rybp (RING1 and YY1 binding protein)
- Ddrgk1 (DDRGK domain containing 1)

Genes annotated directly: involved in, IEA; ISO (6):
Csnk2a2 Csnk2b Eif3h Ogt Usp38 Wac

Genes annotated directly: acts upstream of or within, ISO (6):
- Fbxo38 (F-box protein 38)
- Fbxw7 (F-box and WD-40 domain protein 7)
- Gsk3b (glycogen synthase kinase 3 beta)
- Igf2bp2 (insulin-like growth factor 2 mRNA binding protein 2)
- Mapk3 (mitogen-activated protein kinase 3)
- Rbx1 (ring-box 1)

Genes annotated directly: involved in, ISO (4):
- Usp7 (ubiquitin specific peptidase 7)
- Usp5 (ubiquitin specific peptidase 5 (isopeptidase T))
- Uchl5 (ubiquitin carboxyl-terminal esterase L5)
- Taf9 (TATA-box binding protein associated factor 9)

Further genes annotated to more specific terms (4):
- Styx (serine/threonine/tyrosine interaction protein)
- Fbxo32 (F-box protein 32)
- Pabpn1l (poly(A)binding protein nuclear 1-like)
- Kat2a (K(lysine) acetyltransferase 2A)
